Disease: alcohol-induced mental disorder
Species: Rattus norvegicus
Database: Alliance of Genome Resources disease annotations
Description: Disorders stemming from the misuse and abuse of alcohol.
Identifier: DOID:251
Synonyms: alcohol-induced disorder; alcohol-induced disorders
Parent terms: is a substance-induced psychosis; is a Alcohol-Induced Disorders, Nervous System
Child terms with annotated genes: fetal alcohol spectrum disorder (47); alcoholic psychosis (1)
Evidence codes: IEA electronic annotation; IEP expression pattern

Associated genes (3):
- Foxo4 (forkhead box O4): marker, IEP PMID:23292333
- Ankk1 (ankyrin repeat and kinase domain containing 1): implicated via orthology, IEA based on ANKK1 (Hsa)
- Drd2 (dopamine receptor D2): implicated via orthology, IEA based on DRD2 (Hsa)

Further genes annotated to more specific terms (47):
- Hdac2 (histone deacetylase 2)
- Psmb1 (proteasome 20S subunit beta 1)
- Mecp2 (methyl CpG binding protein 2)
- C3 (complement C3)
- Crhr1 (corticotropin releasing hormone receptor 1)
- Slc25a12 (solute carrier family 25 member 12)
- Avp (arginine vasopressin)
- Ehmt2 (euchromatic histone lysine methyltransferase 2)
- Rasgrf1 (RAS protein-specific guanine nucleotide-releasing factor 1)
- Nr3c2 (nuclear receptor subfamily 3, group C, member 2)
- Per2 (period circadian regulator 2)
- Igf1 (insulin-like growth factor 1)
- Rps6ka1 (ribosomal protein S6 kinase A1)
- Mir7b (microRNA 7b)
- Oprl1 (opioid related nociceptin receptor 1)
- Pten (phosphatase and tensin homolog)
- Tmcc3 (transmembrane and coiled-coil domain family 3)
- C5 (complement C5)
- Setd7 (SET domain containing 7, histone lysine methyltransferase)
- Slc13a5 (solute carrier family 13 member 5)
- Ube3a (ubiquitin protein ligase E3A)
- Slc13a2 (solute carrier family 13 member 2)
- Gabrg2 (gamma-aminobutyric acid type A receptor subunit gamma 2)
- Pnoc (prepronociceptin)
- Pomc (proopiomelanocortin)
- Ank3 (ankyrin 3)
- Gabrb3 (gamma-aminobutyric acid type A receptor subunit beta 3)
- Rhoa (ras homolog family member A)
- Prl (prolactin)
- Grin2b (glutamate ionotropic receptor NMDA type subunit 2B)
- Mtr (5-methyltetrahydrofolate-homocysteine methyltransferase)
- Igf1r (insulin-like growth factor 1 receptor)
- Arhgef10 (Rho guanine nucleotide exchange factor 10)
- Mat2a (methionine adenosyltransferase 2A)
- Hdac4 (histone deacetylase 4)
- Pdyn (prodynorphin)
- Tmcc1 (transmembrane and coiled-coil domain family 1)
- Htr2a (5-hydroxytryptamine receptor 2A)
- Hsd11b2 (hydroxysteroid 11-beta dehydrogenase 2)
- Oprk1 (opioid receptor, kappa 1)
- Dio3 (iodothyronine deiodinase 3)
- Tmcc2 (transmembrane and coiled-coil domain family 2)
- Mir326 (microRNA 326)
- Psmc6 (proteasome 26S subunit, ATPase 6)
- Dnmt3b (DNA methyltransferase 3 beta)
- Dnmt1 (DNA methyltransferase 1)
- Slc6a4 (solute carrier family 6 member 4)
